Platelet, Brain
Homo sapiens, CellMarker 2.0

Cell Ontology: CL:0000233
Papers: Neutrophil extracellular traps regulate ischemic stroke brain injury. The Journal of clinical investigation 2022 (PMID 35358095)
Tissue: Brain
Condition: normal

Marker genes (1):
- GP1BA (glycoprotein Ib platelet subunit alpha): review (PMID 35358095)
